Organism: Homo sapiens
Source: Harmonizome dataset NURSA Protein-Protein Interactions
Set type: interacting protein
Association: protein-protein associations by co-occurrence of proteins in complexes recovered using IP-MS
Measurement: protein complex by immuno-precipitation followed by mass spectrometry

Genes (1):
- TRIM39 (tripartite motif containing 39)

Gene list: ENPP2
ectonucleotide pyrophosphatase/phosphodiesterase 2. The protein encoded by this gene functions as both a phosphodiesterase, which cleaves phosphodiester bonds at the 5' end of oligonucleotides, and a phospholipase, which catalyzes production of lysophosphatidic acid (LPA) in extracellular fluids. LPA evokes growth factor-like responses including stimulation of cell proliferation and chemotaxis. This gene product stimulates the motility of tumor cells and has angiogenic properties, and its expression is upregulated in several kinds of carcinomas. The gene product is secreted and further processed to make the biologically active form. Several alternatively spliced transcript variants encoding different isoforms have been identified. [provided by RefSeq, Aug 2008] (NCBI Entrez Gene Database, 5168)
Link: http://www.ncbi.nlm.nih.gov/gene/5168
